Organism: Homo sapiens
Source: MSigDB 2026.2.Hs, GO biological process

Members (1707):
A1CF, AAR2, ABCC2, ABCD1, ABCD2, ACE, ACIN1, ACO1, ACOD1, ACP4, ACVRL1, ADAM10, ADAR, ADARB2, ADCY7, ADIPOQ, ADNP, AEBP2, AGER, AGO1, AGO2, AGO3, AGO4, AGT, AJUBA,
AKAP8, AKT1, ALKBH3, ALKBH5, ALYREF, ANAPC2, ANG, ANGEL1, ANGEL2, ANXA1, ANXA4, ANXA7, APEX1, APLN, APLNR, APOA1, APOA2, APOBEC1, APOBEC3A, APOBEC3B, APOBEC3C, APOBEC3F, APOBEC3G, APOBEC3H, APOD,
APOE, APP, APPL2, ARB2A, ARB2BP, ARG1, ARG2, ARID5A, ARRB1, ARRB2, ASB1, ASZ1, ATF4, ATF7IP, ATG12, ATG5, ATM, ATOH8, ATP2B1, ATP2B4, ATRX, AURKA, AUTS2, AXIN2, AXL,
BAHD1, BAK1, BANF1, BAP1, BAZ1A, BAZ2A, BAZ2B, BCDIN3D, BCL3, BCLAF1, BCOR, BCORL1, BEND3, BICC1, BMI1, BMP2, BMP4, BMPR1A, BOLL, BPI, BRCA1, BST2, BTBD18, BTG2, BTK,
BTLA, BTN2A2, C19orf84, C1QBP, C1QTNF3, C5AR2, C8orf88, CACNA2D1-AS1, CACNG7, CACTIN, CALR, CAPRIN1, CARD16, CARD17P, CARD18, CARD8, CARHSP1, CARMN, CASC3, CASP3, CBX1, CBX2, CBX3, CBX4, CBX5,
CBX6, CBX7, CBX8, CCDC3, CCL3, CCNB1, CCR1, CCR7, CD200, CD200R1, CD22, CD24, CD274, CD28, CD33, CD34, CD36, CD3E, CD84, CDK2, CDKN2B-AS1, CDYL, CEACAM1, CELF1, CELF4,
CENPV, CHAC1, CHD4, CHEK1, CHID1, CHMP1A, CHRNA7, CIDEA, CILP, CIRBP, CITED2, CLDN19, CLDN3, CLDN5, CLEC4A, CLP1, CMKLR1, CNOT1, CNOT10, CNOT11, CNOT12, CNOT2, CNOT3, CNOT4, CNOT6,
CNOT6L, CNOT7, CNOT8, CNOT9, CNPY2, CPEB1, CPEB2, CPEB3, CPEB4, CPNE1, CPSF2, CPSF3, CPTP, CR1, CREB1, CREB3L1, CREBZF, CRKL, CRYBA1, CRYZ, CSDC2, CSDE1, CSK, CSNK2A1, CSNK2A2,
CSNK2B, CSTF2, CTCF, CTIF, CTNNB1, CTPS1, CTSZ, CUEDC2, CUL3, CUL4A, CUL4B, CX3CL1, CX3CR1, CXCL8, CYFIP1, CYLD, DAP, DAPK1, DAPK3, DAPL1, DAXX, DAZ1, DAZ2, DAZ3, DAZ4,
DAZL, DCAF12, DCP1A, DCP1B, DCP2, DCPS, DDB1, DDIT3, DDRGK1, DDX3X, DDX3Y, DDX4, DDX5, DDX56, DDX6, DEFB114, DGCR8, DGKQ, DHFR, DHFRP1, DHX34, DHX36, DHX58, DHX9, DICER1,
DIP2A, DIS3, DIS3L, DIS3L2, DLL1, DLL4, DNAJC3, DND1, DNM3OS, DNMT1, DNMT3A, DNMT3L, DOT1L, DROSHA, DXO, DYRK1A, E2F1, E2F6, EDC3, EDC4, EDN1, EED, EFTUD2, EHMT1, EHMT2,
EIF2AK1, EIF2AK2, EIF2AK3, EIF2AK4, EIF2S1, EIF3E, EIF4A3, EIF4E, EIF4E2, EIF4EBP1, EIF4EBP2, EIF4EBP3, EIF4ENIF1, EIF4G1, EIF6, ELANE, ELAVL1, ELAVL4, ELF4, ELOB, ELOC, EMILIN1, ENC1, ENDOU, ENG,
EPC1, EPHA4, EPHB2, EPOP, EPRS1, ERI1, ERI2, ERI3, ERN1, ERP29, ERRFI1, ESR1, EXD1, EXOSC1, EXOSC10, EXOSC2, EXOSC3, EXOSC4, EXOSC5, EXOSC6, EXOSC7, EXOSC8, EXOSC9, EXTL3, EZH1,
EZH2, F2, F2RL1, FAM76B, FASTK, FASTKD1, FASTKD2, FASTKD3, FASTKD4, FASTKD5, FBLL1, FBLN1, FBXW7, FCGR2B, FCRL3, FERMT1, FFAR1, FFAR4, FGA, FGF19, FGF2, FKBP6, FLOT2, FMR1, FN1,
FOCAD, FOXJ1, FOXP1, FOXP3, FTO, FURIN, FUS, FXR1, FXR2, FYN, G2E3, GAPDH, GAS1, GAS6, GATA2, GATA4, GATA5, GATA6, GBA1, GBP1, GBP7, GDNF, GHRL, GHSR, GIGYF1,
GIGYF2, GIT1, GLTPD2, GPAT2, GPATCH3, GPER1, GPNMB, GPR174, GRB7, GSK3B, GSPT1, GSTP1, GTPBP1, GTSF1, GZMB, H1-0, H1-2, H1-9P, H2AB1, H2AB2, H2AB3, H2AC1, H2AC11, H2AC12, H2AC13,
H2AC15, H2AC16, H2AC17, H2AC18, H2AC19, H2AC20, H2AC21, H2AC25, H2AC4, H2AC6, H2AC7, H2AC8, H2AJ, H2AL3, H2AP, H2AX, H2AZ1, H2AZ2, HABP4, HAND2, HAT1, HAVCR2, HBS1L, HDAC1, HDAC2,
HDAC3, HDAC4, HDAC5, HDAC6, HDAC7, HDAC8, HDAC9, HELLS, HELZ, HELZ2, HEMK2, HENMT1, HES1, HEY2, HFE, HHEX, HIF1A, HINFP, HLA-DRB1, HLA-F, HMGA2, HMGB1, HMGB2, HMOX1, HNF1A,
HNRNPA0, HNRNPA2B1, HNRNPAB, HNRNPC, HNRNPD, HNRNPK, HNRNPU, HOMER2, HOMER3, HOTTIP, HOXA10-AS, HOXA11-AS, HOXB-AS3, HRAS, HSPA1A, HSPA1B, HTATIP2, ID2, IFI16, IFNA2, IFNB1, IFNG, IFNL1, IFRD2, IFT54,
IGF1, IGF2BP1, IGF2BP2, IGF2BP3, IGFBP5, IKBKB, IKBKE, IL10, IL12A, IL12B, IL13, IL19, IL1A, IL1B, IL1R2, IL1RAP, IL20RA, IL20RB, IL23A, IL23R, IL27RA, IL33, IL33R, IL36RN, IL37,
IL4, IL6, IL6R, ILF3, ILRUN, ING2, INHA, INHBA, INHBB, INPP5E, INS, IRAK3, IREB2, IRF2, IRGM, ITCH, ITGB8, JAK2, JAK3, JARID2, KAT2B, KAT5, KAT8, KDM2B, KDM4A,
KDM5A, KDR, KHNYN, KHSRP, KLF15, KLF2, KLF4, KLHL22, KMT2A, KMT2D, KMT5A, L1TD1, L3MBTL1, L3MBTL2, LAPTM4B, LAPTM5, LARP1, LARP1B, LARP4B, LBP, LBR, LCOR, LDLR, LEF1, LGALS9,
LGALS9B, LGALS9C, LGMN, LGR4, LHX2, LILRA4, LILRA5, LILRB1, LILRB4, LIMD1, LIN28A, LIN28B, LINC-ROR, LMNA, LMNB1, LMNB2, LRIF1, LRP1, LRP3, LRPPRC, LRRK2, LSM1, LSM10, LSM11, LSM14A,
LSM14B, LSM2, LSM3, LSM4, LSM5, LSM6, LSM7, LTF, MACIR, MACROH2A1, MACROH2A2, MAEL, MAGEA3, MAGOH, MAGOHB, MALSU1, MAP2K1, MAP2K5, MAP3K20, MAP3K7, MAPK14, MAPKAPK2, MAPKBP1, MAPT, MAPT-AS1,
MARK1, MAX, MBD1, MBD2, MBD3, MBD3L1, MBD3L2, MBD3L2B, MBD3L3, MBD3L4, MBD3L5, MC1R, MDM2, MECP2, MEF2C, MEFV, MEG3, MEIOC, METTL14, METTL16, METTL3, METTL4, MEX3D, MGA, MIF,
MIR1-1, MIR1-2, MIR100, MIR101-1, MIR101-2, MIR103A1, MIR103A2, MIR103B1, MIR103B2, MIR105-1, MIR105-2, MIR106A, MIR106B, MIR107, MIR10A, MIR10B, MIR1178, MIR1180, MIR1181, MIR1183, MIR1185-1, MIR1185-2, MIR1197, MIR1207, MIR1208,
MIR122, MIR1224, MIR1225, MIR1226, MIR1227, MIR1237, MIR124-1, MIR124-2, MIR124-3, MIR1246, MIR1249, MIR1251, MIR1253, MIR1255B1, MIR125A, MIR125B1, MIR125B2, MIR126, MIR1260B, MIR1262, MIR1265, MIR127, MIR1271, MIR1275, MIR1277,
MIR128-1, MIR1283-1, MIR1283-2, MIR1287, MIR129-1, MIR129-2, MIR1296, MIR1298, MIR1302-2, MIR1302-4, MIR1302-5, MIR1306, MIR1307, MIR130A, MIR130B, MIR132, MIR133A1, MIR133A1HG, MIR133A2, MIR133B, MIR134, MIR135A1, MIR135A2, MIR135B, MIR136,
MIR137, MIR137HG, MIR138-1, MIR138-2, MIR139, MIR140, MIR141, MIR142, MIR143, MIR144, MIR145, MIR146A, MIR146B, MIR147A, MIR147B, MIR148A, MIR148B, MIR149, MIR150, MIR151A, MIR152, MIR153-1, MIR154, MIR155, MIR155HG,
MIR15A, MIR15B, MIR16-1, MIR16-2, MIR17, MIR181A1, MIR181A2, MIR181B1, MIR181B2, MIR181C, MIR181D, MIR182, MIR1827, MIR183, MIR184, MIR185, MIR186, MIR187, MIR188, MIR18A, MIR18B, MIR1908, MIR190A, MIR190B, MIR191,
MIR1912, MIR192, MIR193A, MIR193B, MIR194-1, MIR194-2, MIR195, MIR196A1, MIR196A2, MIR196B, MIR197, MIR198, MIR199A1, MIR199A2, MIR199B, MIR19A, MIR19B1, MIR19B2, MIR200A, MIR200B, MIR200C, MIR202, MIR203A, MIR203B, MIR204,
MIR205, MIR206, MIR208A, MIR208B, MIR20A, MIR20B, MIR21, MIR210, MIR211, MIR212, MIR214, MIR215, MIR216A, MIR216B, MIR217, MIR218-1, MIR218-2, MIR219A1, MIR219A2, MIR219B, MIR22, MIR221, MIR222, MIR223, MIR224,
MIR2355, MIR23A, MIR23AHG, MIR23B, MIR24-1, MIR24-2, MIR25, MIR26A1, MIR26A2, MIR26B, MIR27A, MIR27B, MIR28, MIR296, MIR298, MIR299, MIR29A, MIR29B1, MIR29B2, MIR29B2CHG, MIR29C, MIR300, MIR301A, MIR301B, MIR302A,
MIR302B, MIR302C, MIR302D, MIR302E, MIR3065, MIR3074, MIR30A, MIR30B, MIR30C1, MIR30C2, MIR30D, MIR30E, MIR31, MIR3120, MIR3142HG, MIR3148, MIR3173, MIR3179-2, MIR3180-2, MIR3180-3, MIR3180-4, MIR3180-5, MIR3184, MIR32, MIR320A,
MIR320B1, MIR320B2, MIR320C1, MIR320C2, MIR320D1, MIR320D2, MIR320E, MIR323A, MIR323B, MIR324, MIR326, MIR328, MIR329-1, MIR329-2, MIR330, MIR331, MIR335, MIR337, MIR338, MIR339, MIR33A, MIR33B, MIR340, MIR342, MIR345,
MIR346, MIR34A, MIR34AHG, MIR34B, MIR34BHG, MIR34C, MIR3529, MIR3591, MIR361, MIR3619, MIR362, MIR363, MIR365A, MIR3661, MIR367, MIR3677HG, MIR369, MIR370, MIR371A, MIR372, MIR373, MIR374A, MIR374B, MIR374C, MIR375,
MIR376A2, MIR376B, MIR376C, MIR377, MIR378A, MIR379, MIR381, MIR382, MIR383, MIR384, MIR3909, MIR409, MIR410, MIR411, MIR412, MIR422A, MIR423, MIR424, MIR425, MIR4286, MIR429, MIR432, MIR433, MIR448, MIR449A,
MIR449B, MIR449C, MIR450A1, MIR450A2, MIR450B, MIR4516, MIR451A, MIR451B, MIR452, MIR454, MIR455, MIR4632, MIR4686, MIR4691, MIR483, MIR484, MIR485, MIR486-1, MIR486-2, MIR487A, MIR487B, MIR488, MIR489, MIR490, MIR491,
MIR492, MIR493, MIR494, MIR495, MIR496, MIR497, MIR498, MIR499A, MIR499B, MIR500A, MIR500B, MIR501, MIR502, MIR503, MIR504, MIR505, MIR506, MIR508, MIR509-1, MIR511, MIR514A1, MIR515-1, MIR516A1, MIR516A2, MIR516B1,
MIR516B2, MIR517A, MIR517B, MIR517C, MIR518A1, MIR518A2, MIR518B, MIR518C, MIR518D, MIR518E, MIR518F, MIR519A1, MIR519A2, MIR519B, MIR519C, MIR519D, MIR519E, MIR520A, MIR520B, MIR520C, MIR520D, MIR520E, MIR520F, MIR520G, MIR520H,
MIR521-1, MIR521-2, MIR522, MIR523, MIR524, MIR525, MIR526A1, MIR526A2, MIR526B, MIR527, MIR532, MIR539, MIR541, MIR542, MIR543, MIR544A, MIR548A3, MIR548AA2, MIR548AJ2, MIR548AZ, MIR548C, MIR548D1, MIR548D2, MIR548H2, MIR548H3,
MIR548H4, MIR548M, MIR548P, MIR548X2, MIR549A, MIR550A1, MIR550A2, MIR550A3, MIR550B1, MIR550B2, MIR551A, MIR551B, MIR552, MIR553, MIR554, MIR556, MIR557, MIR558, MIR5588, MIR562, MIR563, MIR567, MIR569, MIR572, MIR573,
MIR574, MIR575, MIR576, MIR577, MIR578, MIR580, MIR581, MIR582, MIR583, MIR584, MIR586, MIR588, MIR589, MIR590, MIR592, MIR593, MIR595, MIR597, MIR599, MIR600, MIR601, MIR604, MIR605, MIR607, MIR608,
MIR6086, MIR609, MIR611, MIR612, MIR613, MIR615, MIR616, MIR618, MIR621, MIR624, MIR625, MIR626, MIR628, MIR631, MIR632, MIR633, MIR636, MIR638, MIR639, MIR640, MIR642A, MIR642B, MIR643, MIR644A, MIR648,
MIR649, MIR650, MIR651, MIR652, MIR653, MIR654, MIR655, MIR656, MIR657, MIR659, MIR660, MIR661, MIR662, MIR663A, MIR663B, MIR665, MIR668, MIR671, MIR675, MIR676, MIR7-1, MIR7-2, MIR7-3, MIR708, MIR711,
MIR744, MIR758, MIR760, MIR761, MIR764, MIR765, MIR766, MIR767, MIR769, MIR770, MIR802, MIR873, MIR874, MIR875, MIR876, MIR877, MIR885, MIR887, MIR889, MIR891A, MIR891B, MIR892B, MIR9-1, MIR9-2, MIR9-2HG,
MIR9-3, MIR920, MIR922, MIR924, MIR92A1, MIR92A2, MIR92B, MIR93, MIR934, MIR935, MIR936, MIR937, MIR938, MIR939, MIR940, MIR942, MIR944, MIR96, MIR98, MIR99A, MIR99B, MIRLET7A1, MIRLET7A2, MIRLET7A3, MIRLET7B,
MIRLET7BHG, MIRLET7C, MIRLET7D, MIRLET7E, MIRLET7F1, MIRLET7F2, MIRLET7G, MIRLET7I, MORC1, MORC2, MORC3, MOV10, MOV10L1, MPHOSPH8, MRPL13, MRTO4, MSR1, MSX1, MTA1, MTDH, MTF2, MTPAP, MUL1, MYADM, MYC,
MYCN, MYD88, N4BP1, N4BP2, NANOS1, NANOS2, NANOS3, NAV3, NBAS, NBDY, NCBP1, NCBP2, NCBP2L, NCBP3, NCKAP1L, NEAT1, NFKB1, NFKBIA, NFKBIL1, NICOL1, NKX3-1, NLRC3, NLRP12, NLRP3, NLRP7,
NMB, NMBR, NMNAT2, NOCT, NORAD, NOS2, NOTCH1, NOTCH2, NPLOC4, NPM1, NPTN, NR0B2, NR1H2, NR1H4, NRDE2, NRXN1, NT5C3B, NTS, NUCLEOLIN, NUDT12, NUDT16, NYNRIN, OAS1, OAS3, OCLN,
OIP5-AS1, OLFM1, OPRD1, ORM1, OTUD5, OTUD6B, OTUD7B, OVOL2, PABPC1, PABPN1, PABPN1L, PADI4, PAIP1, PAIP2, PAIP2B, PAN2, PAN3, PARK7, PARN, PARP10, PARP14, PARP15, PARP16, PARP3, PARP9,
PARTICL, PATL1, PATL2, PAWR, PC, PCBP4, PCGF1, PCGF2, PCGF3, PCGF5, PCGF6, PCID2, PCIF1, PDCD10, PDCD1LG2, PDCD4, PDE12, PDE6C, PDGFB, PELO, PGR, PHC1, PHC2, PHC3, PHF1,
PHF19, PHF2, PHF8, PIAS4, PIBF1, PICALM, PIK3CA, PINK1, PIWIL1, PIWIL2, PIWIL3, PIWIL4, PKP1, PKP3, PLA2G3, PLAG1, PLAT, PLAU, PLD6, PLEKHN1, PML, PNLDC1, PNN, PNPT1, PNRC1,
PNRC2, POMC, POU3F2, POU4F1, PPARA, PPARG, PPHLN1, PPM1B, PPM1D, PPP1R11, PPP2CB, PRAME-AS, PRG3, PRKAA1, PRKAA2, PRKACA, PRKAR1A, PRKCA, PRKCD, PRKCH, PRKN, PRKRA, PRMT5, PRNP, PRPF8,
PRR5L, PRRC2A, PRRC2B, PSEN1, PSG9, PTBP1, PTBP2, PTBP3, PTENP1-AS, PTGER4, PTH, PTPN11, PTPN22, PTPN6, PTPRC, PTPRS, PTRH2, PUM1, PUM2, PURA, PURB, PUS10, PUS7, PYCARD, PYDC2,
PYM1, QKI, RAC1, RACK1, RAD21, RAN, RARA, RB1, RBBP4, RBBP7, RBL1, RBL2, RBM15, RBM15B, RBM20, RBM24, RBM33, RBM38, RBM4, RBM46, RBM47, RBM8A, RBMS3, RBMX, RBX1,
RC3H1, RC3H2, RCOR1, REL, RELA, RELB, RESF1, REST, RGCC, RGS2, RIDA, RIF1, RING1, RIPK1, RLIM, RNF125, RNF139, RNF2, RNF216, RNH1, RNPS1, ROBO1, ROCK1, ROCK2, RPL13A,
RPS13, RPS26, RPS3, RPS6KA4, RPS6KA5, RRP8, RSF1, RYBP, SAMD4A, SAMD4B, SAMD7, SAP18, SARS1, SCMH1, SCRIB, SCX, SDR16C5, SELENOS, SENP1, SERBP1, SERPINB1, SERPINE1, SERPINE2, SERPINF1, SERPINF2,
SESN2, SETDB1, SETDB2, SFMBT2, SFRP1, SFRP2, SFSWAP, SH3GL2, SHFL, SHH, SHMT1, SIGIRR, SIGLEC1, SIN3A, SIRPA, SIRT1, SIRT2, SIRT6, SIRT7, SKIC2, SKIC3, SKIC8, SKP1, SLAMF1, SLC11A1,
SLC24A3, SLC2A10, SLC7A5, SLFN14, SLIRP, SMAD1, SMAD2, SMAD3, SMAD5, SMAD5-AS1, SMAD7, SMARCA1, SMARCA2, SMARCA4, SMARCA5, SMARCAD1, SMCHD1, SMCR8, SMG1, SMG5, SMG6, SMG7, SMG8, SMG9, SMYD5,
SND1, SNIP1, SNRNP200, SNRPB, SNRPD1, SNRPD2, SNRPD3, SNRPE, SNRPF, SNRPG, SNW1, SNX12, SOCS5, SOX11, SPACA6-AS1, SPEN, SPI1, SPIN1, SPINK5, SPOCD1, SPOUT1, SPTY2D1, SRGN, SRP9, SRRT,
SRSF1, SRSF10, SRSF12, SRSF3, SRSF4, SRSF6, SRSF7, SRSF9, SSB, SSC5D, STAT3, STAU1, STC2, STOX1, SUPV3L1, SUV39H1, SUV39H2, SUZ12, SWT1, SYMPK, SYNCRIP, SYT11, TAF1, TAF15, TARBP2,
TARDBP, TASOR, TASOR2, TBK1, TBX21, TDRD1, TDRD12, TDRD3, TDRD5, TDRD6, TDRD7, TDRD9, TDRKH, TENT2, TENT4A, TENT4B, TENT5A, TENT5B, TENT5C, TENT5D, TERT, TESK1, TEX15, TEX19, TFAP2C,
TFAP4, TFDP1, TGFB1, TGFB2, TGFB3, TGIF1, THBS1, THORLNC, THRAP3, TIA1, TIAL1, TICAM2, TIGIT, TIPARP, TIRAP, TLE5, TLR4, TLR6, TMBIM6, TMEM98, TNF, TNFAIP3, TNFRSF14, TNFRSF21, TNFSF4,
TNP1, TNRC18, TNRC6A, TNRC6B, TNRC6C, TOB1, TP53INP1, TPR, TRAF2, TRAF3IP2, TRAF5, TRAIP, TREM2, TRIB2, TRIM27, TRIM28, TRIM37, TRIM6, TRIM71, TRIP12, TRUB1, TSKU, TSN, TSNAX, TSPO,
TTBK1, TTC5, TUSC8, TUT1, TUT4, TUT7, TWSG1, TYMS, TYROBP, U2AF2, UBR2, UBR5, UCN, UFD1, UHRF1, UHRF2, UNK, UPF1, UPF2, UPF3A, UPF3B, USP17L2, USP7, VEGFA, VEGFB,
VHL, VIM, VIP, VPS35, VSIG4, VSIR, WNT4, WT1, WTIP, XAF1, XCL1, XPO5, XRN1, XRN2, YAF2, YAP1, YBX1, YBX3, YTHDC1, YTHDF1, YTHDF2, YTHDF3, YY1, ZAR1, ZAR1L,
ZC3H10, ZC3H12A, ZC3H12B, ZC3H12C, ZC3H12D, ZC3H14, ZC3H7A, ZC3H7B, ZC3HAV1, ZCCHC7, ZFAT-AS1, ZFP36, ZFP36L1, ZFP36L2, ZFP92, ZFPM1, ZNF148, ZNF281, ZNF304, ZNF410, ZNF445, ZNF503, ZNF512, ZNF512B, ZNF540,
ZNF598, ZNF683, ZNF808, ZNF91, ZNF93, ZNFX1, ZSWIM8

Gene set: GOBP_NEGATIVE_REGULATION_OF_GENE_EXPRESSION
negative regulation of gene expression
Exact source: GO:0010629
